Gene list: Pedunculopontine nucleus
Species: Mus musculus
Database: Enrichr library Allen Brain Atlas
Set type: genes expressed above or below the brain average in a brain structure
Resource: http://www.brain-map.org/

Up-regulated or higher (301):
Abca2, Ache, ACSM2A, Adamts2, Agtr2, Agxt2, Aktip, Aldoc, Alg2, Amtn, Ankk1, Ankrd17, Ankrd34b, Apln, Apobec2, Apoh, Aqp2, Arhgef10, Arhgef18, Aspscr1, Atp10a, Atp1b3, Avil, Awat2, Baz2b,
Bcam, Bche, Bend6, Btbd2, C11ORF94, C19ORF81, C1ORF112, C9orf72, Ca1, Calcb, Ccdc82, Cct8, Cdc7, Cdv3, Cercam, Chat, Chrm2, Clcn5, Cmtm5, Cntn2, Coasy, Col14a1, Coxfa4l2, Crebl2, Crybb2,
Crygb, Crygd, Crygn, Csn2, Cstb, Gip, Cubn, Cygb, CYHR1, Cyp20a1, Dbx1, Dennd1b, Dhtkd1, Dipk1a, Dnpep, Dtd1, Dtwd2, DYNLT1, Edn3, Eef1e1, Egflam, Ehd4, Eml2, En1, Ephb1,
Eps8l1, Ergic2, Esyt1, Exd1, Exoc2, Eya3, Fa2h, Fancm, Fastkd1, Fat1, Fchsd2, Fcrla, Fen1, Fgfr1, Fkbp11, Flt4, Fnta, Foxa1, Frmd4b, Fstl5, Fyttd1, G0s2, Gabrq, Gata3, Gjd3,
Glra1, Glra4, Glul, Gng11, Gp2, Gpaa1, Gpat3, Gpc5, Gpr101, Gpsm1, Grb10, Gsdmd, Gsdme, Gucy2c, Hcfc1r1, Hcn2, Hcrtr1, Hes6, Hexd, Hexim2, Hjurp, Hnf1a, Hoxb8, Iars2, Idi1,
Igdcc4, Igsf10, Insig1, Ipo8, Irx2, Irx3, Irx4, Kat2b, Kcng2, Kcnj1, Kcnk18, Kcnk5, KIAA1024L, Klhl1, Klk10, Krt4, Lbh, Leng1, Lipc, Lix1, Llgl1, Lpcat2, Lrrc10, Lrsam1, Lypd6,
Lypd6b, Maoa, Mef2a, Mmp13, Mobp, Mog, Ms4a8a, Msx2, Mthfd1l, Mtrr, Ndufab1, Nenf, Neurod4, Neurog1, Nfkbib, Nhlh2, Noc3l, Npas1, Npnt, Nsmaf, Ogg1, Oprd1, Oprl1, Oprm1, Or4b1,
Or4c3, Or52l1, Pacs2, Paip2b, Paqr5, Pax5, Pdcl3, Peg10, Pex6, Phlda2, Pkp1, Plcxd3, Plekhh1, Plin3, Plin5, Plp1, Plxna1, Pms1, Pnck, Pnpla6, Polr2m, Ppil3, Ppl, Prdx2, Prkg2,
Prmt2, Pter, Ptger2, Ptpru, Qdpr, Rab9b, Rac3, Ranbp1, Rcan3, Reg3a, Retsat, Rfk, Rhcg, Rnd1, RNF113A, Rnf38, Rpgrip1l, Rpl35a, Rpp30, Rps18, Rps20, RPS4Y1, Rps6, Rraga, Runx2,
Ruvbl2, S100a9, S100g, S1pr2, S1pr3, Sars2, Sc5d, Scamp1, Sirt1, Slc10a2, Slc10a4, Slc18a2, Slc18a3, Slc39a14, Slc40a1, Slc4a9, Slc5a7, Slc6a2, Slc6a3, Slc7a6, Sncg, Sntg2, Sox10, Sox9, Spag11b,
Spdef, Spopl, Spsb2, Srpra, Stc2, Stk31, Stk40, Sun3, Surf2, Sv2c, Tent4a, Tff3, Tgfbr2, Tmem19, Tmem41b, Tmem65, Tmem86b, Tmigd1, Tmx4, Tnfsf14, Tnks, TPD52L3, Trim40, Tshr, Ttc23l,
Ttyh2, Tubb4a, Tulp4, Tyrp1, Ube2u, Ube3d, Ubfd1, Ubr1, Ubxn8, Ufsp2, Unc5cl, Usp6nl, Usp9x, Uts2r, Vegfd, Vipr2, VN1R4, Vsx1, Wipi1, Wnt2, Wwox, Ywhaq, Zbtb5, Zfand2a, Zfp14,
Zfp354b

Down-regulated or lower (300):
A4galt, Abl2, Acap3, Acss3, Acvr1c, Acvr2a, Adam20, Adam29, Adamts15, Adamtsl1, Adgrg4, Alg9, Angpt2, Ankdd1b, Ankrd1, Ankrd34a, Ankrd60, Ap1s3, Apex2, APOBEC3B, Aqr, Arid5a, Arl15, Arl4a, Ascc3,
Aspm, Axl, B3gnt7, B4galt4, Bicc1, Bmp2, Boc, Bsx, Btg3, Btk, C11ORF65, C12ORF60, C1QTNF9B, C2ORF88, C3ar1, C4ORF22, C6ORF15, C9ORF131, C9ORF40, Cabp5, Calcrl, Carm1, Catsper1, Ccdc121, Ccdc27,
Ccdc78, Ccn4, Ccna1, Cct6b, Cd109, Cd300lb, Cdca7, Cenph, Cflar, Cinp, Ckap2l, Clec12a, Clec4g, Clpx, Cnot8, Cntln, Col27a1, Coq4, Cpa3, Crtc2, Ctxn2, Cul4b, Cxcl10, Cyb5rl, Cybb,
Cyp1a1, Cysltr2, Cyyr1, Dapk2, DEFB116, Degs2, Dennd10, Dlgap1, Dmrtb1, Dnajc16, Dnali1, Dnase1, Dnmt3l, Dppa2, Dtl, Dytn, Eepd1, Efna1, Eif4ebp3, Eno4, Hlf, Ercc8, Esyt3, Exoc6, Ext2,
Fbxl13, Fbxo36, Fbxo6, Fjx1, Fras1, Frmpd2, G2e3, Gbp5, Gbp7, Gemin4, Gpa33, Gpr15, Grtp1, Gsc2, Gtf2h1, Haus1, Haus4, Hdc, Hk3, Hmgb4, Hoxa7, Hoxd13, Hpx, Hscb, Hspa12b,
Il17re, Il4, Inhbc, Inmt, Iqcf5, Islr, Islr2, Isx, Itga8, Itgb5, Ivns1abp, Jam2, Kcnv1, Kdm6a, Klf11, Klhl3, Klk4, Krt1, Lair1, Lama4, Limk1, Lin9, Lipg, Lipn, Llgl2,
LOC102288414, Lrrk2, Magt1, Matn2, Matn3, Mcm4, Mfsd2b, Mier2, Mixl1, Mkrn1, Mmp21, Morn3, Mpzl3, Mrps18c, Ms4a2, Mtx2, Mybpc2, Myod1, Nalcn, Ncf4, Ndp, Npas2, Nrarp, Nt5dc3, Nudt6,
Nupr1, Oip5, Or4e2, Or56a4, Osbpl1a, Osgin1, P2rx2, Parp9, Pdx1, Pex11a, Phf21b, Phf7, Pias3, Pkd1l2, Pkd1l3, Pla2g2f, Pla2g3, Plac1, Plek, Pnliprp2, Polq, Ppil6, Ppm1d, Ppp1r3a, Prelid2,
Prf1, Prg2, Prkca, Prkd2, Prrx1, Psmd8, Ptcra, Pth1r, Ptprr, Rab3d, Rag1, Ramp1, Rasal3, Raver2, Rbm44, Rbp3, Reg3g, Rem1, Rfx2, Rgs1, Rhobtb2, Rnase13, Rnf169, Rnf2, Rnpc3,
Rpp40, Rtn4rl1, Rtp2, Senp1, Serpinb9, Sft2d2, Sh2d1a, Shmt1, Sim1, Skap1, Slc22a6, Slc24a4, Slc25a35, Slc26a2, Slc5a9, Lat2, SLCO6A1, Smarca4, Smpd3, Spata24, Spef2, Srebf1, Srms, Srpk3, Stard6,
Stoml3, Stxbp2, Syt8, Taar5, Taf12, Tbc1d21, Tctn2, Tfap2e, Thrb, Ticam1, Tm9sf1, Tmem229a, Tns4, Trarg1, Trem1, Trmt9b, Trp53rkb, Trps1, Tspan33, TTC30A, Ttll3, Twf2, Tyrobp, Ube2t, Ucma,
Ulbp1, Utp4, Vax1, Vkorc1, Wbp2nl, Wdr86, Wipf1, Wnt3, Xirp1, Yap1, Ypel1, Zdhhc6, Zfp182, Zfp354a, Zfp473, Zfp667, Zfp691, Zfp697, Zfp786, Zfp865, Zic1, Zic4, ZNF565, ZNF585A, Zpbp
